# nucleophagy

Organism: Canis lupus familiaris
Source: Gene Ontology annotations
Aspect: biological process
Evidence codes: IBA biological aspect of ancestor; IEA electronic annotation

A form of autophagy, by which damaged or non-essential parts of the nucleus, or even an entire nucleus is degraded.

Genes annotated directly (4):
- WIPI2 (WD repeat domain, phosphoinositide interacting 2): involved in, IBA
- ATG3 (autophagy related 3): involved in, IBA; IEA
- WIPI1 (WD repeat domain, phosphoinositide interacting 1): involved in, IBA
- WDR45B (WD repeat domain 45B): involved in, IBA

Further genes annotated to more specific terms (18):
- ATG12 (autophagy related 12)
- ATG13 (autophagy related 13)
- ATG2A (autophagy related 2A)
- ATG2B (autophagy related 2B)
- ATG4A (autophagy related 4A cysteine peptidase)
- ATG4B (autophagy related 4B cysteine peptidase)
- ATG4C (autophagy related 4C cysteine peptidase)
- ATG4D (autophagy related 4D cysteine peptidase)
- ATG5 (autophagy related 5)
- ATG7 (autophagy related 7)
- ATG9A (autophagy related 9A)
- ATG9B (autophagy related 9B)
- RB1CC1 (RB1 inducible coiled-coil 1)
- SNX30 (sorting nexin family member 30)
- SNX7 (sorting nexin 7)
- ULK1 (unc-51 like autophagy activating kinase 1)
- ULK2 (unc-51 like autophagy activating kinase 2)
- ULK3 (unc-51 like kinase 3)

Identifier: GO:0044804
Synonyms: autophagy of nucleus
Parent terms: is a macroautophagy
Child terms with annotated genes: piecemeal microautophagy of the nucleus (18)
